# ZGPAT (zinc finger CCCH-type and G-patch domain containing) (part 2 of 2)

Organism: Homo sapiens
Source: TFLink, small- and large-scale evidence

Targets, continued:
B4GALNT1, NR1H3, SPMIP4, GATAD1, LYNX1, IRF2, FBXO31, LPCAT3, MED26, MBD2, MTMR2, LLPH, MARS1, ZNF148, AGA, BLOC1S5, HEXD, SPHK2, MEMO1, TTC9C, ECPAS, ABHD13, ABHD16A, SMPD1, RANBP1,
PACRGL, ABRAXAS2, RSF1, NOL7, PHLDA2, CDK19, CCNI, EXOC4, RIDA, TIMMDC1, HAUS8, BBX, SELENOH, TRAPPC3, FAM199X, TDRD7, ARL2BP, STX3, POLR2L, RASSF4, BPNT1, KLF13, GTSE1, CCDC88C, TTC13,
PSRC1, SDC2, ZNF185, ZNF554, TRMU, BUD31, ATP5PO, ALG6, LMNB2, HROB, PREPL, FGFR1OP2, RPS12, ZFP30, SLC35H1, ASCC3, TDRD3, NPEPPS, TAOK3, C10orf143, CHFR, SNTG1, BDH1, FSAF1, NAA30,
TUBG2, ATXN2L, ZDHHC6, SMIM15, MRPL52, RASGRF1, REEP5, CPN2, NDRG1, TTLL13, SRCIN1, AUNIP, TUFM, CRACR2B, PRORP, NSMCE3, FEM1B, PHRF1, NOXO1, MACIR, CTSD, MRPL16, ANAPC5, NECTIN1, ZNF573,
DLL1, FAM237A, ADAT1, ZFP36L1, USP20, FOXRED2, FUNDC2, MYOM3, ZNF581, ACAD8, SEMA3D, CUTC, FAT1, LONP1, RNF130, PNKP, BTBD10, HNRNPM, SCAMP5, NETO2, ASCC2, FSTL3, LFNG, CNIH1, ZNF232,
PPP3CB, POU2F2, LRP12, MDP1, PDP2, PPP6R1, ANAPC11, GRM2, SUV39H1, DUSP9, VWA5A, NADK2, NEK3, PFKFB3, AKIRIN1, FAM76B, WHAMM, PRLR, NDUFA6, MOGAT3, DNPH1, MAGOH, PSMF1, PPIH, STEAP2,
SMYD5, N4BP1, UBE2M, TMEM255A, WDR93, SPATA4, NSUN6, KHK, SUGP1, LAS1L, CEP170, FAM184A, ESPN, MED4, HDAC1, MYBPC1, LASP1, HARS1, RASL10B, PRKCE, NKAIN1, SHH, SUPT4H1, MEGF9, BRPF1,
ACTN1, HEMK1, NDUFB5, ZNRF1, PFKM, GTF2H1, PARPBP, RNASEH2B, CCDC124, DENND4A, FYTTD1, KDM4D, LARS2, CAPG, NKAPD1, CD8A, ASPSCR1, UBOX5, RFLNA, INO80B, ERC1, SUMF2, MEAF6, ELP2, LRWD1,
SHPK, POLR2J, CAMTA1, MSX1, TEFM, IPO11, CDK17, UQCC6, SCAF8, NDUFC1, CACNA2D4, XPNPEP1, XXYLT1, BLOC1S1, PSMD10, ACAT2, ING1, TKFC, CNTRL, KCNQ2, ACOT8, PUF60, TENT5C, CTNS, ZC3H3,
LRRC37B, SERPINB6, MAP2K5, BCORL1, NOVA1, NUP50, LIN54, HNRNPL, STN1, GLMN, DNAJC5, SNX18, SH3D19, TBX21, CDK5, CEBPG, KLHDC3, MACROH2A2, UTS2B, OCC1, RBM6, ATG14, IZUMO4, BCL6, CDK13,
DEPDC7, PSPH, HOXA4, CCDC91, FKBP1B, NELFCD, SF3B3, PRH1, TMEM134, NAA35, ZNF624, APOL6, ZNF205, ZFTA, ORC3, NME6, SPCS2, POU2AF3, IDH3B, FRG1, COMMD2, CRHR1, YBX1, THEM4, KLHDC2,
SKIC8, GPR158, RUVBL2, EXOSC6, HINT1, UBL7, RPL26, RGS2, ZNF514, CANX, ATMIN, ZNF654, FAM234B, MXI1, MRM3, TNPO1, BICRA, ICE1, CMTM3, RIOK1, MPRIP, EIF2AK2, EXOC2, PALS2, PAXX,
TMEM144, ACOT7, NEK9, VPS51, CCDC126, ANKS3, TSC2, GDAP1, MAP2K3, UGT2B4, TCP11L1, HIBCH, UACA, B3GLCT, DNAAF8, PCBD2, CA8, SYN1, PTPN18, HNRNPA0, TRPM4, RHOT1, EBNA1BP2, ARMC8, STPG1,
SLC68A1, ST6GALNAC6, AHDC1, RERG, APOL1, GSR, NFKBIL1, NMT1, MDN1, ADAMTS17, CCZ1, SLC7A5, ATRX, PROZ, TGFBI, ATP5MC2, ZNF570, PLK1, SLC25A4, HAUS4, NUDT3, CNOT12, KAZALD1, PRPF31, CAMK2G,
RND1, LMTK1, ACTG1, FAM131A, BCL9L, PPHLN1, CENPU, RNF6, SSBP4, RNPS1, ACSF3, ATXN7, SFMBT1, RNF7, SNX1, DPY19L3, CIRBP, URI1, DEPDC4, UBE2B, BARHL1, CTU2, SURF2, MYBL2, FUCA1,
TNFAIP3, PARG, ATP5MG, IARS1, ENTPD6, PRKDC, EIF4E1B, ZNF219, TXNDC5, RHOG, EIPR1, GYS1, TACC3, SMAD5, GLUL, GNAI2, POC5, RHOB, MOB3A, USP4, CTSL, TVP23B, ZC4H2, YKT6, LZIC,
LRP4, GABRE, FSD1, CGRRF1, KNSTRN, RBL1, NUP62, HMGN3, RPL15, ABHD5, NCOA2, CBLL1, RPAP3, ANKRD1, USP2, SMG6, SGK3, MGAT4B, KIAA1217, FXN, RHOBTB2, CLUL1, CYFIP1, CEP63, PELP1,
POR, EIF2B5, PSMB7, RUSF1, MAP1LC3B, TRIM26, TMEM268, CENPE, ZC3HAV1, ORC5, FAM114A1, PIGM, SMIM8, CBLN3, DNAI1, VPS33B, DENND4B, ACOX1, FAM193B, ATOX1, WASHC5, MTG2, NDUFAF6, MYNN, CDC42SE1,
SPTBN4, TRABD, IGHMBP2, VTI1A, ZFP62, MISP3, FAM86B1, SLC51B, PATJ, HEY1, AP3M2, EP400P1, MAP3K6, HLTF, AGPAT3, PCM1, UBA52, UNC13A, ABCB7, LRATD2, ZNF227, TAS1R1, CAMTA2, KANSL1, ZNF670,
RPL34, KLHL25, PAN2, CCDC83, SLC4A8, ARX, ATF7IP2, DHDH, IMPDH2, C18orf32, FOXM1, PTPN6, L3MBTL1, ATG4B, BCKDHA, DHX34, EIF3D, NOS1AP, TDP1, HSF4, MYADM, NCBP3, SRP19, PTTG1IP, AP4B1,
ZNF558, ARMC1, PLXNB1, ANKRD20A3P, TUBGCP5, RSAD2, TMEM120A, MBNL1, GUSB, SEC22A, CDCA8, WNK4, ZNF583, LINS1, CCDC14, NUP133, ATG12, SOS1, ABHD17B, BABAM1, PIM1, SLC71A1, MFAP3L, RNF19B, TSNAXIP1,
PHTF1, RNASE2, PRKAB2, TXNRD2, CAGE1, DNAI4, TNRC6C, KGD4, FILIP1L, ZNF2, GNPNAT1, LYZ, ANKRD23, RAD9A, TMEM62, PHYH, UQCC1, SAP30, PPRC1, LRIG1, HPS1, NOP56, ZSWIM3, RND3, GLG1,
MAP3K13, KCTD5, WDR59, TPH2, SERPINA3, NOC4L, PTPRG, TRIM56, PTPA, CPLX2, ASGR1, POLN, GCC1, NPRL2, ARRB1, AP1G2, SRD5A1, CASP7, TMEM170A, ANAPC2, EPCAM, C5orf34, AXIN2, APOO, TRPC1,
SRSF9, LTBR, H2AC7, SNRNP70, ATP5MF, ZNF670-ZNF695, STOML2, TSNAX-DISC1, CNIH2, HTR1A, RTF2, SSH3, GDF5, THYN1, RBSN, RRP8, MED20, NRIP1, VPS28, KIF3A, UHMK1, C4orf36, MAMDC2, CASD1, PRICKLE4,
KDM1A, YIF1A, SERTAD2, EMILIN2, SLC13A5, PKN2, MISFA, TNRC6A, GSTA4, HACE1, OBSCN-AS1, NEK2, EXOSC5, MRPL40, SPOP, TIGD5, CPSF4L, CCAR2, EI24, ANO10, ACTB, PTGES3, DRAM1, ZDHHC1, NBEAL2,
BTBD1, AK4, CDK2AP2, PIH1D1, IRF9, FH, FEZF1, TSLIG3B, UBE4B, CAPN7, EDC3, PGRMC2, INHA, FKBP5, ABLIM3, DOCK6, FBXO21, EVL, SPAG1, ITGA3, ZBBX, PDIA3, RECQL5, CDIPT, FTSJ1,
SSR4, TMEM135, NCAPD2, FPR1, GGA2, ATP10D, COX18, AMBRA1, MASP2, GRIN2C, NDUFA11, GLTPD2, HTT, ODAD3, DNAJB1, U2AF2, HDAC5, TMEM14A, UBE2Q1, SMARCD1, ZNF266, EMC3, WDR53, FDX1, SMIM30,
MOK, VPS52, GMFB, TBC1D2, ACTR3C, FBXO38, RFX1, HAX1, PXN, DVL2, NBPF12, FABP5, NFYA, ITM2B, UAP1, TGOLN2, ARL4A, CPAP, LTN1, KLHL18, TOB2, ZNF500, PRPH, C2CD3, PPT1,
MYH9, ATXN1, CAB39, H2BC5, SIRT3, MFSD11, SF3A3, ZFHX2, MARCKSL1, TNPO2, RPL36A, PET117, KMT5A, SLC44A1, RTEL1, GOSR2, ZNG1F, MBD6, TICRR, CNIH3, HACL2, KLHL22, ZNF846, ASDURF, UTP14A,
MICOS13, ELK4, VWA8, MTERF3, TMEM121, CENPQ, RBM12B, SPHK1, RCOR1, THAP12, STRBP, SBF1, ACSS1, MRPL38, ZBTB49, TAF5L, UBAP1L, NSA2, SLC19A1, TGM2, PIGH, MTHFD2L, ZNF621, MIF4GD, SNRPB,
BRINP2, POLD3, B3GAT3, HIKESHI, LAP3, SKP1, MTHFD1L, MYCN, SART3, TP53, NF2, DHX30, ADAM22, DISP2, CLTC, TNFRSF10D, GANAB, ACOT1, LRRFIP1, RRAS, NFKBIZ, RGCC, EIF3G, LZTS2, SAA4,
WDR45B, NAXE, MRTFB, PAK2, SMC3, FOXA1, ETFDH, ANKRD65, MYO1E, SNX19, BAX, SLC39A11, TRNP1, FAM149B1, MYO5C, ARHGAP45, HEXIM1, PURB, CYP46A1, MAPKBP1, BCAR1, KCTD21, ATP5ME, ZNF639, COG6,
RAB27A, PTCH1, NEDD1, MRPL54, TRAM1, SELENOK, RALGPS2, LTB4R2, NUDT17, EXD1, ANKRD13A, NTAN1, ATP1A1, UQCC4, TMEM183A, SAFB, TPD52L1, C5orf47, SNAPIN, PPA2, MCRS1, GINS4, RNF11, TUBGCP6, RPL36,
PER1, PDAP1, DNTTIP1, CAMKK1, KCNB1, SKIL, IDH3G, RAC1, RCN1, CDS2, FANCA, MACROD2, KLHL12, TRNAU1AP, ATP1B1, RTKN2, MAFG, GNG4, TMC6, HDDC3, PPP2R1A, UEVLD, NARF, PGBD5, TRIR,
SOCS2, PEX26, DEPP1, ARB2A, PELI3, GIPC1, GFI1B, LHX3, HNRNPDL, TEX10, DOK6, SLC75A1, CWC22, PCTP, LIN37, KLLN, FCGRT, SEPTIN9, INPP5F, RNF187, FBXL5, SLC39A13, CXADR, RABGGTA, FBXO6,
SCML2, HERC1, CAPRIN2, FRAT2, EIF3B, AP4E1, CLYBL, GPR160, GORASP2, RITA1, TUT4, CSTPP1, BBOF1, ZNF19, WDR24, CPB2, TACO1, APPL2, PRICKLE3, ID1, GNPAT, ITFG1, KDF1, H2AX, TYMS,
JMJD4, RPL29, CD274, CAMSAP1, GLRX5, PKMYT1, UBXN2B, AKR1C4, IKZF3, UBE2O, ZDHHC20, SLC36A1, SNU13, INPPL1, C1D, CISH, ARF3, CDKL4, YBX3, PON2, HIRA, GGACT, TSNARE1, BEND3, SMPD2,
UBE2G2, ARL6IP4, SLC38A7, ERBIN, CAPZA1, PLOD1, PRRC2C, NID1, KRI1, C5orf22, ZDHHC18, CARMIL2, POGLUT1, CYP2E1, VAC14, VKORC1L1, GTF3C3, TMT1B, SARDH, HYCC2, RBM15, ONECUT1, RPL22L1, FADS2, PDSS2,
BRF2, TNK2, HNRNPUL1, HERC3, TRAPPC2B, PEX12, SCAND1, PLEKHB1, CCAR1, H1-0, MINDY2, SPC25, NSFL1C, RP2, MLXIP, PRPF18, ZFP90, PLIN3, UBA6, NUDT4, LSM11, GXYLT2, CABLES1, CSRP1, ACSL6,
MAN1A2, RNF41, KIF15, PDGFC, KNG1, PEPD, ZC3H10, KARS1, SETD1A, SULF2, RBAK-RBAKDN, KRTAP5-7, MPZL1, SUPT6H, STK25, RNF128, EPOR, ZNF587B, ATF6, RNF103, MRPL4, PUM1, ACSL3, E2F6, EEF1B2,
RHNO1, POT1, ALDH1B1, DYNC2I2, ZBED8L, PIGO, MXRA8, DOT1L, CCDC102B, ING2, SLC25A45, LRCH3, CSTB, SLC17A6, RRM2, PPP1R7, SCG2, ATP6V1G2-DDX39B, ACTA2, TRPC4AP, PAPOLG, EPB41L4B, BCL2L11, MRRF, TFDP2,
PTPN11, SAP30L, GLIS2, NANS, RPS6KA3, EOGT, VNN3P, IDE, PIP5K1B, PPIL2, ANKRD36B, C1orf159, IDH1, DNMT3B, NDUFB3, HMMR, BIRC6, LMTK2, FBXL9P, SEC62, ERG28, PNRC1, ZBTB8A, RPL35, EIF4ENIF1,
SACK1D, SLC33A2, XRN2, ZER1, ANXA2, RFXANK, RBM15B, FDPS, MRPL50, MRPL47, TSPAN10, RLF, SCFD1, SPIN1, DEAF1, GMPR2, MLIP, ZNF326, PLS3, NFIA, MVB12B, RAB3IP, JSRP1, EVA1B, NOC3L,
PER2, C1RL, RNF115, ARSK, KLF10, LONP2, FIP1L1, RAMP1, TESK1, RPS19BP1, DRG1, FAM117A, DCUN1D4, AP5S1, MINPP1, WHRN, CERS2, EMC4, SDK1, NUBPL, UBE2J2, ABI2, MRPL45, SOS2, FCF1,
ARL6IP5, TRMT10C, CCS, SIAE, CHCT1, NDUFC2-KCTD14, LLGL1, NAGK, CREBRF, CCT6A, MKLN1, CHIT1, PTEN, CCDC57, KPNA1, MIEN1, RBM4, TECPR2, ACACB, ALDH18A1, SLC35D1, PRXL2C, HMGN5, MTPN, MRPS2,
H2BC17, ZNF277, CEP19, SLC30A5, EIF2D, ATP7B, IL5RA, TSSK3, MORN4, TNIP1, IGF2R, LZTFL1, CCDC42, DDIT4, UNC79, C8orf82, UBTF, OGFR, PYGO2, SCARB1, ZNF878, NRBP2, CFAP20, TRIM62, GSDME,
FAM3C, DDX51, DPP3, GOLGA8A, NIPAL3, TBCCD1, NDUFC2, ZNF567, SLC26A6, MALSU1, RPL24, PEX11A, ANKRD40, ZNF225, GAPDH, MIGA1, HINT2, GNAQ, GPATCH3, POLR1C, LTO1, ST6GALNAC2, FOSB, MED23, APC2,
STK32C, ABCC3, TRIM2, CEP83, CFAP46, FARP1, ZNF70, S100A2, ACVR1B, MRPS15, SERPINB1, HNRNPUL2, PHYKPL, LAMP2, PAQR4, CES3, TRIM47, CCDC34, MPST, STEAP1B, CERCAM, RPS10, IL4I1, MTFR1L, MRPL42,
SHFL, RETREG2, LITAF, SLC25A47, PDE3B, TUBB2A, SNX17, SLC35B3, NUMA1, CD68, HMGB1, GABBR1, EMC1, NBN, NDUFS8, MACROH2A1, ARFGAP2, LUC7L, ETFA, MAN2B1, IL40, F7, NOTUM, MAN2A2, RESP18,
EML6, KCNH6, PIBF1, MDK, FABP1, CAMSAP3, FPGS, ARMC6, TMEM217, SLC35A3, MCTP1, MIGA2, CTNNB1, PCDH9, ARPP19, PDXK, NCOA6, BANP, TUBA1C, NAA40, CFB, HMGA1, FMC1, SEMA6A, STK4,
ATRIP, USP35, TMEM44, RAB11A, MCM7, EIF3M, LPGAT1, COPA, RXFP3, POLA1, SOX6, DCK, EXOSC1, ABHD3, BPTF, RPS9, C5orf24, RBM42, PRPF6, PTPN14, MARCHF6, UBE2J1, NCBP1, SIDT2, XKR9,
ZNF709, MRPL44, ZNF280C, UQCC5, TNS1, HOOK2, FITM1, ZNF620, FOXN3, ENTPD8, HID1, HAUS3, ZSCAN12, APBB2, SCLT1, IQGAP2, CCNH, CEBPA, TPP1, EIF2AK4, PERP, TSFM, SLC2A10, RPL23, ADGRG6,
THAP4, CABIN1, NT5C, PIEZO2, METTL2B, NECTIN3, VPS53, ZNF783, AGAP3, TOMM6, ANXA11, EVA1A, SIX5, ANP32B, APLP2, LRG1, RCC1, CAMKMT, UPP2, GALK2, DRAM2, LGR4, KCTD15, PTPRA, PPP2CB,
FGA, BTK, CNGA1, MXRA7, RO60, PRLHR, MAML3, KRTDAP, MEA1, GLO1, GGNBP2, COMMD1, TCF12, ZNRF3, SKIDA1, GGPS1, UPF3A, UNC119, RSBN1, TMEM243, PKD1, HIF1AN, CHN2, VRK3, SWSAP1,
JADE1, TOR1B, FBXO45, CELSR1, ZNF501, CDC37, BMP4, BATF3, SPG7, TCAF1, SULT6B1, OMA1, ANAPC7, FBXO43, EXOSC4, TAF12, CSNK1G1, BLOC1S2, PKP4, IMMP1L, PBRM1, RAB31, TERF2, TXNRD3, USP37,
COQ9, MED30, ZNF23, DSC2, ABCC6, COMMD3, LRRC37A3, LNP1, SH3PXD2B, NAA15, ZG16B, SERPINA11, ITCH, TNFRSF10A, FLNA, GTF2H5, POP1, AKR1A1, EXD2, FDFT1, SACS, AP1B1, TMEM69, ITGB3BP, GPR6,
ANKRD2, SF3B6, ARF6, AATF, RAB3GAP2, USP3, CLDN16, NUDT8, ZBTB9, MKRN2, MED24, CRTC2, TNK1, HSD11B2, SH3BGRL3, CLTA, ZNF564, CCDC107, ARID1B, NUBP1, SART1, USP32, TRMT1, LRRC71, CNOT10,
PFDN5, TXNDC12, DCTN2, NR2F6, WASHC2C, SDF4, CCDC59, TEAD2, CDKN1B, KIF4A, KANSL2, SCMH1, PCSK1, CTPS1, ISLR2, RIOK3, KMT2C, STXBP5L, TBC1D16, SLC15A2, NAGLU, LRRC8C, ZHX1-C8orf76, MARK4, PAAT,
AHR, DOP1B, HSPA9, AZGP1, SLC25A20, PGRMC1, CDKN3, SH3BP5, SS18L1, SMC4, C5, CLK4, ESRRA, ATP1B3, ZNF449, SC5D, MDM4, PWWP3A, SLC25A36, RRAGC, FBH1, NSD3, RNF126, DTNB, NOP14,
PRR5, CHMP4B, ABL2, PGP, FAM169A, POM121C, ATP2A2, SH3KBP1, ASAH1, NSUN3, SRGAP2, CALB1, HSP90AA1, SLC22A11, TNKS2, TARBP1, THOC3, SMIM10L1, DDX50, NGFR, CRKL, FAS, WDFY1, ACIN1, PAK1IP1,
RAD54L, VEGFA, NQO1, ZBTB40, CIMIP2C, SAR1A, ZNF707, VTA1, ZNF292, TMCC2, ZFYVE26, SQSTM1, MRPL13, NEIL2, TIGD1, LRRC61, GRIN1, COL27A1, ZMPSTE24, GLB1L, MITD1, MAP2, KAT5, TRAK2, PDK2,
TBCB, NHLRC1, SLC27A5, MMUT, ACYP2, ZNF436, GASK1B, MIER1, TOB1, RPL36AL, ELOVL6, HCFC2, PIGT, CUL4A, ISG15, PIGBOS1, PNPLA7, CUX1, KIAA1143, NKD1, CCNJL, CUL4B, ZNF143, LOX, ZNF26,
GDPGP1, HELB, SPRY2, TZMP1, EXOC1, UBASH3B, SESN2, ZMAT3, WSB1, TIGD6, SLC7A11, GSTM4, NELFE, EMG1, CLN8, PSMA2, PTAR1, SESN1, TBC1D31, RNF166, GLRX2, CMAS, KSR1, DIMT1, NDUFA12,
ZNF562, PPP1R12B, GPR19, UBR4, LIMK2, FRAT1, RTL10, EXOG, GSTCD, ITGAL, ACBD7, APOBEC3D, FAN1, TASOR2, TXNL1, MARCHF5, BBOX1, MMS22L, SGK2, ROGDI, TSTD2, CPSF7, SUB1, TRIM15, NSL1,
CATSPERD, ZNF790, PFDN6, PCYOX1, WDCP, KCTD3, TNKS, TF, INTS10, FOSL1, CPLANE2, GNPDA2, ZBTB21, USP15, RPP40, SENP1, AVPI1, MVK, WDR76, GRB2, CCDC88B, SAPCD2, FAF1, SENP3, CSMD3,
COG5, POLR1H, GEMIN7, FER, MGST3, XRCC6, POGK, MBLAC1, KIFC1, HLA-DMA, KYNU, PLSCR1, ZBTB38, AKAP9, NPC1, UBN1, TULP3, TLN1, NFATC3, ATAD2, KDM8, MUS81, CCDC77, ITGA6, CDK11B,
YWHAQ, BICDL1, ADISSP, TTLL12, TBX3, DRG2, ZBTB41, INTS4, ARRDC4, TUBB8, SORBS3, USP9X, ARPC5L, CPNE8, SECISBP2, DAB1, FAM187A, AFF1, ZNF443, RABIF, DGKD, GINS3, RWDD2A, TM2D1, ZNF343,
RUMY1, NDUFB2, EFCAB7, PIWIL4, APOA2, STYX, CIMIP5, TSKU, GPX1, PFKFB4, ZNF41, ATG2A, PHLPP2, MAPK7, SOWAHD, CLINT1, TTPAL, ENPP3, ARPC3, GPKOW, HUS1, CCND1, CLCN3, TOP2B, RPS29,
NDUFB7, IFT38, KCTD14, PLPBP, B4GALT4, COA5, KDM5B, RPH3AL, CLP1, NFIL3, ZNF350, MED15, ZNF692, SOX7, DYNLL1, ANKRD24, AKIRIN2, BAZ2A, KCTD13, ARMH3, DDX39A, HAGH, ARG1, GTF2A1, DDX54,
MRPL32, FDX2, PHKG2, SETD6, SPRED2, PUS10, NDUFV3, MARCHF4, UBE2K, ABCC11, RMND5A, AGK, HSPA2, PIP4P2, ADAM15, EMX1, HIGD2B, SMAGP, DZIP3, WDR36, MTF2, DTWD2, ATAD3B, HRCT1, KLC2,
RELB, TBC1D9, ZNF329, SLC24A1, POLR1F, ZSWIM4, SEPTIN5, CCDC92, TAS2R14, SERINC5, GRK6, POLR2C, ZNF696, UTP18, EZR, BICD2, FBXL20, NEURL2, FKBP14, ZDHHC16, PA2G4, DNLZ, FTCDNL1, WDR83OS, IL23A,
KANSL3, PFN2, NUP37, DCLRE1B, VPS13B, RXYLT1, PCCB, WRAP73, DPM2, CNOT2, ZC3H14, MON2, YJU2B, LRRC27, LEPR, GSPT1, CSNK1G3, ASL, XTBD1, MAFK, LAMP1, MRPL48, TMEM263, KEAP1, ACY1,
CEP126, ZNF280D, VAMP7, USP24, ENO1, SBNO2, MBD3L1, P4HA2, PRR7, NECAB3, NDUFAF3, WDTC1, USH1G, CAPNS1, NXPE3, INTS14, HEBP2, RIBC2, FBXW7, KATNBL1, RIMOC1, RMDN1, GOSR1, ZFP2, DNAAF4,
NCBP2, RNASEH1, DNMT3A, ARPC1B, CHCHD3, CD55, RELT, GVQW3, COMMD8, TSC22D2, ATP7A, ZCWPW2, SRP72, PLEKHA8, TLCD3B, MAPRE2, STRADA, SF3B5, EFL1, UPK3BL1, BRMS1, RFESD, MBTD1, EXOSC9, TEX264,
DAGLB, CTNND1, ACLY, NIPBL, KDSR, USP11, LIN9, NUFIP2, ABCA3, TTC33, OXSM, HNF4G, POLD2, WDR70, MTFMT, EIF4EBP3, RASIP1, ITGAE, MFF, H2AC11, ARID3A, SP6, ZC3H12A, INTS7, MRPL51,
DYNLT2B, MAP3K5, SOCS7, LRRC8E, ARK2N, MARCHF3, KATNA1, WRAP53, SMIM29, SUN2, PRELID2, SPA17, LOC102724560, TPRKB, WDR41, WDR74, WIZ, MB21D2, PSMA3, LMBR1, ZNF799, TMA16, NIP7, DCAF11, ADAT2,
ST3GAL1, DHRS2, NRDE2, DDX56, LGR5, VPS9D1, IP6K1, TAF1B, ZBTB42, ANAPC13, EYS, GCGR, HM13, CLCN7, REPS1, C1orf74, SIRAL2, AGO2, ZNF646, MAPK8IP1, C9orf85, NHLRC3, NEDD4, BCL10, ANAPC4,
PDCD11, CDC42EP4, CDC16, PDCD6, BMI1, IDS, ARF5, CDIP1, FBXL18, LPAR6, RAD21, FANCI, LATS2, PFDN2, HECTD1, PIKFYVE, DNTTIP2, BPIFB2, LTBP3, PRR3, ECD, BMPR1A, SEC61A1, EIF4E2, KBTBD7,
MCTP2, SEMA4C, YIPF1, VMAC, SMOC1, SEMA3B, PKLR, COX8A, RAD9B, TVP23C, CNTNAP2, IMPA1, NRIP3, NOMO3, CCDC106, CLK3, PEBP1, MAD2L2, INTS1, NDUFS3, DPF1, ZSCAN25, CEP95, CDK12, CEMP1,
ZCCHC10, CBL, C19orf73, CYP1A1, EIF4G1, WDR25, PRMT2IP, GPCPD1, ZDHHC9, PRKCZ, SRC, NCAPG, YPEL2, DNAJB12, PCGF1, PYCR1, NCOA7, MST1, PSD, CLMN, STAT5B, EEF2, CBS, CAMK2B, BRSK2,
ARHGAP25, PPP1R9A, MAPK6, NUDT2, ZNF165, ERICH6, PIEZO1, SMIM13, ROBO3, DNAJC2, USP22, TMCC3, ZNF71, VGF, TBCEL, UBALD1, PEDS1-UBE2V1, NPL, ZNF441, RAB11B, SPAG16, CLNS1A, MED13, TTC14, ZCCHC7,
KRR1, ADH4, VPS33A, SNX13, PRELID3A, DPY19L4, CORO1A, OPRM1, DNAJC1, ACVR2A, TBC1D22B, FAM13B, PRKCSH, SUMF1, S100A14, CNPY4, ACSM2A, TIMM22, OTUD7B, NVL, SERPINF1, VRTN, UBE2F, GLCE, PDK4,
SIK2, SNAPC5, SFT2D1, NDUFS6, SLC71A3P, CEPT1, PRTG, MARCKS, GPRC5B, PAQR9, TRAPPC14, MTG1, PPARGC1A, XPO7, CHADL, TK1, PNO1, STAG1, SPACA9, OSBPL10, SLU7, AKAP11, PC, TTC17, CHD2,
ZSCAN31, LRR1, ARHGEF37, PEX3, SIRT1, MAN1B1, DEFB1, SH3YL1, GLRA1, ASAP1, RIC8A, TOP1, USP10, SMPDL3A, HP1BP3, VPS11, RUVBL1, IPO9, COPS8, GSX1, MCM4, MTIF2, RNASET2, MARCHF7, HAAO,
SLC35A5, RFK, PLEKHA3, HNRNPAB, SERPINA1, SMS, GSE1, PLK3, LRCH4, GRINA, RPS19, DKKL1, FAAH, RTEL1-TNFRSF6B, SLC23A2, SLC71A2, HNMT, PET100, FNBP1L, RIOX1, TAF15, CD302, DDB2, CCDC25, TYK2,
PARD3, METAP2, GNL3, SAT1, SLC25A28, OVCA2, STX10, SIRAL1, ETS2, ZFTRAF1, HRH3, CIP2A, ZNF572, HGH1, PDZK1, H2BC4, NR4A3, LDAH, MAP4K2, SFN, ABITRAM, YLPM1, CFAP53, COPS7A, SYP,
DNMT1, NPTN, FKBP2, EARS2, MOV10L1, DZIP1, NIM1K, AGAP1, MASP1, GOLGA5, PDIA4, DHRS4L2, ZNF431, PHAF1, ATXN7L3B, SIRPA, RHOBTB1, WDR6, GSDMD, SERPINB8, GIT1, MORN1, CENPS, RPS14, ISG20,
DNM1, SFXN3, ST7L, MORC2, KLF2, ECI1, HDHD3, RBM25, ENOPH1, LDLR, ANKRD46, ZNF18, GPATCH4, UXS1, TREML1, MCTS1, IPO4, RMND5B, DCAF16, RABAC1, CHD4, STAU1, IFT88, ZBTB18, PNPO,
ZNF684, AKAP10, KLF16, ZNHIT6, CCDC150, SRM, IRF2BPL, CTSA, SYNDIG1L, BORCS8, MTERF4, ALG1, MRPS18C, DLG2, ZNF594, MST1R, TIMM29, PSME4, TTLL1, ANKRD37, SARAF, C17orf58, PHYHIP, HDLBP, REX1BD,
SMG5, SHC2, EHD2, TBC1D15, GSDMA, CPNE3, TIMM23, RNF168, DFFA, SPSB2, ZFAND5, CPNE1, CASP2, LRMDA, HMGN2, VSIR, ARHGEF3, SLCO4C1, HSPA1B, POMP, ZFP14, ICAM1, HDAC2, FIS1, DENND2B,
RBM3, MRPL1, FST, GFM2, U2SURP, KAT6A, FBXO33, MIS18A, GBA1, TMPO, INKA2, FBXO24, INAVA, GOLGA7B, ELAVL1, GPAT4, NSMCE4A, MED18, CYP4F12, BLTP2, ABCA7, DGCR8, TSPYL2, NAPEPLD, WTAP,
POFUT2, UBQLN4, C9orf78, STK38L, EIF4A1, MAPK1, ETV4, GDF15, LBR, NET1, PTDSS1, XAB2, RBM23, HYAL4, MKI67, STAT6, ADPRHL1, CEP295, ALKBH2, OAZ1, PIGK, CDKL3, ZCCHC2, TGIF2, CCDC18,
CHORDC1, NSD2, GARS1, FAF2, DYNC1I1, PPAN, DNAAF10, RIF1, GPR162, TMEM39B, XPC, DNAJB11, CGGBP1, ACADM, TRIB3, DPH7, TMEM39A, GLYR1, SCOC, RPS8, RB1, TGIF1, SRXN1, GHITM, CEP112,
AP3B1, GLMP, CMTR1, CEP350, SEMA3F, ACTR3, NR6A1, CYP2U1, PIDD1, SREK1, PIWIL2, KDELR2, SYT8, ANKAR, TBL1XR1, KLHDC10, FMO4, MRPL3, CINP, PFAS, ZBTB14, TRIM39, P3H2, BEND6, PRRT1,
COX10, PRRT1B, CFAP43, SURF1, MLLT1, SKI, SEC23IP, COPS2, CHDH, RAF1, SLCO2B1, TMCO4, CES2, TIAL1, PIAS1, AP4M1, RRN3, AGMAT, NUP188, BCDIN3D, EIF5, PPP6R2, HERPUD1, BIN3, NANP,
TENT5B, HNF4A, MRPS34, SMAD7, CNNM3, CHPF2, NAA60, BRD3, RBM27, YWHAZ, TMEM260, GCNT2, ZNF451, BCKDHB, C1orf52, ZHX1, SP7, TMEM101, THAP9, CDKN2B, ARMC7, NIPA1, VPS16, CORO2A, ZSWIM6,
ZPR1, LRRCC1, CNBP, SDC1, PDS5B, NMT2, AGPS, RCCD1, BNIP2, SCNM1, METTL6, NUP42, CRYBG3, RAB3C, TRAPPC12, SLC12A1, SHKBP1, MTHFS, PKIB, STK24, SUPV3L1, SLC45A4, NR1H2, KCNE3, MAFB,
AKT2, RAI14, EEPD1, FOXO6, NKX2-1, ZNF761, SMARCC1, COMMD6, USP21, PPP2R3C, PSTK, DBI, MCM10, TSPAN6, POC1B, AAGAB, STIM1, EIF6, NRP1, TFRC, CCDC146, TIMP3, CYB5R4, ZNF708, SPTY2D1,
DNAAF19, TLE1, PLGRKT, CST5, TEX14, HNRNPUL2-BSCL2, ALOXE3, DDX31, FARSA, ATF4, MARK3, M6PR, DIXDC1, CCT8, DCUN1D5, SYNM, CCNL1, COQ5, TUT7, TBC1D2B, FANCC, PABPC4, RPF1, GFI1, MYSM1,
CFAP410, COMMD4, SSTR5, C2CD2, VRK1, HSPH1, GUF1, PKM, KDM5C, NEDD4L, SRARP, KIAA1191, CHGB, ACSM3, TRAPPC10, PDE4DIP, A1BG, ZBTB34, RHBDD2, KIF2C, SERAC1, CDK5RAP1, AHSG, ITGA7, NR1D1,
ZMIZ2, RNF220, SLC5A6, DNAH14, APC, ADAP2, OXA1L, KIAA0753, ZNF417, ZNF121, DUSP4, GK5, RBM45, APH1A, NES, ZDHHC13, BBS1, THAP7, NDUFV2, CARS2, ZNF668, CFL1, DPYSL3, RPL6, TNIP2,
MBD3, DRC7, RAB17, RRAS2, POLR3C, PTPRN, TRADD, PKD1L2, CCNG1, CXCL12, ZC3H6, PRSS27, VPS37B, NUDC, MBD1, RIPK2, TMEM64, NPC2, ALG11, DRAP1, RAB3B, RHOT2, PPEF1, NUDT22, PGBD1,
ZNF775, PRMT3, SFSWAP, PLOD2, RAD51C, FOXJ3, CBLC, ZNF524, SFXN5, ERMARD, VOPP1, P2RX6, LAMTOR3, KMT2A, ADSS1, JOSD1, ACP1, NUP214, SINHCAF, ATE1, YIPF3, HELQ, TPK1, JAK3, MOCS1,
EIF5A2, MEST, CST9, NSMF, DCXR, PACSIN2, CTDP1, EDC4, JRKL, PLCXD1, FOXJ1, CACTIN, CHMP2A, NOL6, SMPD3, SLC38A2, NUBP2, NCOR1, C7orf25, SCG5, IL10RB, LACTB2, DNAJC18, LMBRD1, TLE3,
BMS1, MGST2, ID2, SLC2A11, IDH3A, YIPF7, GOLGA3, PGM2, TFAP4, EXO5, CFAP263, GAMT, KLHL9, CAMLG, TRNT1, EEIG1, GNB2, USPL1, NAMPT, MRPL12, ARID4B, CPSF4, RPRM, ME2, ALG1L1P,
HNRNPF, REV3L, NOS3, VPS36, ACVR1, FBXO7, ERLEC1, IGFBP3, GAB1, SMIM20, CCDC71, DUSP6, TBX6, DYM, SPEF1, ADHFE1, WEE1, TMTC4, TAF9B, MIB1, FBXL6, SUPT5H, TMEM126A, EXTL3, PPT2,
ASNSD1, DHODH, CRIPTO, RABEP1, BNIP1, C2CD2L, CERS6, ANKRD11, ERI1, IRS1, DYRK1A, ZNF211, MAP2K2, SLC4A2, PTPRU, CSNK1D, ELMO2, EHHADH, COMMD3-BMI1, VPS37D, SGK1, SLC25A1, CMPK2, LARP1B, RPL18,
ZNF155, USP1, AQR, MED8, GCSH, CISD1, RAPGEF1, SLC51A, GEMIN4, KDM2A, SUDS3, RUNDC3B, ELL, PLAAT5, ZBTB17, TEX9, VMP1, EPB41L5, SELENOS, ASAH2B, BIRC5, TUBA1A, RPS6KC1, TFAM, MYORG,
GDPD1, TXNRD1, UBALD2, ARGLU1, DUS4L, TBC1D13, E2F3, SVOP, EPHX1, HSD17B7, NDUFB10, AUP1
